Organism: Homo sapiens
Source: Enrichr library Rare Diseases AutoRIF ARCHS4 Predictions
Set type: genes associated with a disease
Resource: https://amp.pharm.mssm.edu/geneshot/

Genes (200):
FURIN, PILRA, CD163, ZDHHC5, TNFRSF1A, ANAPC2, LGALS9, CHPF2, STAT5A, DCAF15, INPPL1, ENG, PLEKHO2, GAA, TNFAIP2, GRAMD1A, CTSA, TYK2, ARHGAP4, MAP3K3, MMP14, FERMT3, ABCD1, TSPAN4, DNASE1L1,
TPCN1, TPP1, FHOD1, C1QA, RNF19B, TNFRSF1B, FBRS, PRKCD, MAN2B1, IL13RA1, SOCS3, MYO9B, CLASRP, SIGLEC9, PFKFB3, EHD1, UPF1, MAFK, STK40, PIM3, TCIRG1, OSCAR, CD4, PIK3R5, PLAUR,
WDR1, REXO1, SH3BP1, EFHD2, TBC1D2B, TMBIM1, GPR84, KHNYN, EHBP1L1, TNIP1, CTSB, RAPGEF1, SZRD1, NCOR2, MOGS, LILRB2, PHRF1, CTDSP1, AP1B1, C1QC, TLN1, PSAP, RAB5C, SEPTIN9, LRP10,
IGF2R, TFE3, FOSL2, PARP10, HDAC7, CHMP4B, CD68, CD93, TGFB1, SBNO2, HCK, MAP3K11, SLC15A3, STAB1, PLEKHO1, NUCB1, AMPD3, SIGLEC1, PECAM1, PNPLA6, VASP, SQOR, FLII, PPP6R1, GRN,
SRC, RIPK1, WDR81, PDGFB, ABCC1, EMILIN2, MMP19, SPSB1, OGFR, BCL3, ELL, ANXA11, ZYX, TOM1, TRIP10, METRNL, GRINA, TMEM127, FCGRT, CAPZB, PLEKHM2, STX11, TNFRSF14, CLCN7, RAB35,
PPARD, CREG1, DNM2, ARAP1, TYMP, ARHGAP31, MAPKAPK2, IL4R, USF2, TMEM259, RXRA, MAP2K3, ZC3H12A, LASP1, ICAM1, ARHGEF2, ISY1-RAB43, SPI1, SUN2, TGOLN2, RELB, LILRB4, ZNF710, NFKB2, IL10RA,
PLXND1, GAK, AP5Z1, PBX2, SPHK1, ELF4, UNC93B1, TAOK2, ZNF865, KLF13, SUPT6H, CMTR1, MVP, TGFBR2, STAT6, INF2, SDF4, MOB3C, SIRPA, PPP1R18, PTPN1, PPP1R12C, EML3, SLC38A10, CTSZ,
APH1A, PACSIN2, HELZ2, MED15, GNAI2, LAMP1, SCAF1, RHOG, AP5B1, ARHGEF11, MYH9, CTSD, CEBPB, MINK1, GRK2, ACSL1, TICAM1, STXBP2, CCR5, RIN3, XAB2, MGAT1, CSF1R, TRIM25, NINJ1

Gene list: Milroy disease
